Organism: Xenopus tropicalis
Source: Gene Ontology annotations
Aspect: biological process
Evidence codes: IBA biological aspect of ancestor; IEA electronic annotation

Genes annotated directly (4):
- ppp3ca (protein phosphatase 3, catalytic subunit, alpha isozyme): acts upstream of or within, IEA
- ppp3cb (protein phosphatase 3, catalytic subunit, beta isozyme): acts upstream of or within, IEA | involved in, IBA
- ppp3cc (protein phosphatase 3, catalytic subunit, gamma isozyme): acts upstream of or within, IEA | involved in, IBA
- ppp3r1 (protein phosphatase 3 regulatory subunit B, alpha): involved in, IBA

Further genes annotated to more specific terms (4):
- nfatc4 (nuclear factor of activated T cells 4)
- nfatc3 (nuclear factor of activated T cells 3)
- nfat5 (nuclear factor of activated T cells 5)
- nfatc2 (nuclear factor of activated T cells 2)

GO term: calcineurin-mediated signaling
Any intracellular signal transduction in which the signal is passed on within the cell by activation of a transcription factor as a consequence of dephosphorylation by Ca(2+)-activated calcineurin. The process begins with calcium-dependent activation of the phosphatase calcineurin. Calcineurin is a calcium- and calmodulin-dependent serine/threonine protein phosphatase with a conserved function in eukaryotic species from yeast to humans. In yeast and fungi, calcineurin regulates stress signaling and cell cycle, and sporulation and virulence in pathogenic fungi. In metazoans, calcineurin is involved in cell commitment, organogenesis and organ development and immune function of T-lymphocytes. By a conserved mechanism, calcineurin phosphatase activates fungal Crz1 and mammalian NFATc by dephosphorylation and translocation of these transcription factors to the nucleus to regulate gene expression.
Identifier: GO:0097720
Synonyms: calcineurin-mediated signalling
Parent terms: is a calcium-mediated signaling
Child terms with annotated genes: calcineurin-NFAT signaling cascade (5)
